NFKBIA (Homo sapiens): relations recorded in curated interaction databases

NFKBIA interacts with ABL1 (BioGRID) [PMID 12167702]; ACTG1 (IntAct) [PMID 14743216]; AIDA (IntAct/BioGRID) [PMID 26186194, 28514442, 33961781]; AKT1 (BioGRID) [PMID 11278366]; AMOT (BioGRID) [PMID 32391793]; ANKRD27 (IntAct/BioGRID) [PMID 26186194, 28514442, 33961781]; ANXA1 (IntAct) [PMID 14743216]; ARHGAP39 (IntAct/BioGRID) [PMID 26496610]; ARL4C (BioGRID) [PMID 35844135]; ARMT1 (IntAct/BioGRID) [PMID 26186194, 28514442, 33961781]; ARNT (BioGRID) [PMID 32391793]; ARRB1 (BIND/IntAct/BioGRID/HPRD) [PMID 15125834, 15173580, 19879840]; ARRB2 (BIND/BioGRID/HPRD) [PMID 15125834, 15173580]; ASB17 (BioGRID) [PMID 35174103]; ASB2 (BioGRID) [PMID 30116272]; ATF4 (IntAct/BioGRID) [PMID 18255255]; ATXN3 (IntAct/BioGRID) [PMID 26496610]; AURKA (BioGRID) [PMID 17060341]; AVL9 (IntAct/BioGRID) [PMID 26496610]; BARD1 (BioGRID) [PMID 10362352]; BCL10 (BioGRID) [PMID 20551178]; BIRC2 (BioGRID) [PMID 26186194, 33961781]; BTRC (BIND/IntAct/BioGRID/HPRD) [PMID 9859996, 9990852, 9990853, 10066435, 10075690, 10497169 and 23 more]; CALM2 (IntAct) [PMID 14743216]; CAPN1 (BioGRID/HPRD) [PMID 10521480].
NFKBIA interacts with CAPN2 (HPRD) [PMID 9873017]; CASR (BioGRID) [PMID 19456861]; CD7 (IntAct/BioGRID) [PMID 21988832]; CDC34 (BioGRID/HPRD) [PMID 10329681, 20347421]; CENPF (IntAct/BioGRID) [PMID 26496610]; CHAC2 (BioGRID) [PMID 26186194]; CHUK (BIND/IntAct/DIP/BioGRID/HPRD) [PMID 9244310, 9252186, 9346485, 9520446, 9689078, 9721103 and 51 more]; CIMAP1B (BioGRID) [PMID 32391793]; CLTC (IntAct) [PMID 14743216]; CLU (BioGRID) [PMID 20068069]; COL7A1 (IntAct/BioGRID) [PMID 26496610]; COLEC10 (HPRD) [PMID 15247916]; COMMD1 (BIND/IntAct/BioGRID/HPRD) [PMID 14685242, 16573520, 20068069, 25520503, 35831314]; COP1 (BioGRID) [PMID 34646775]; COPB2 (BioGRID/HPRD) [PMID 14743216, 35831314]; COPS2 (IntAct/BioGRID) [PMID 17318178]; COPS3 (BioGRID) [PMID 23818606]; COPS8 (HPRD) [PMID 17318178]; CSNK1A1 (BioGRID) [PMID 20551178]; CSNK2A1 (HPRD) [PMID 8622692]; CSNK2B (BioGRID) [PMID 10398585, 20797629]; CTNNA1 (IntAct/DIP) [PMID 24509793]; CTNNB1 (DIP) [PMID 24509793]; CTU2 (BioGRID) [PMID 26186194]; CUEDC1 (IntAct/BioGRID) [PMID 26186194, 28514442, 33961781].
NFKBIA interacts with CUL1 (IntAct/DIP/BioGRID/HPRD) [PMID 10066435, 10644755, 10713156, 11027288, 11483504, 11490016 and 5 more]; DCAF6 (BioGRID) [PMID 26186194]; DDAH2 (BioGRID) [PMID 33961781]; DDX3X (BioGRID/HPRD) [PMID 14743216, 35831314]; DENR (IntAct/BioGRID) [PMID 26186194, 28514442, 33961781]; DNAJA3 (BioGRID) [PMID 15601829, 32912968]; DYNLL1 (BIND/BioGRID/HPRD) [PMID 9372968]; EGLN3 (BioGRID) [PMID 26972000]; EHMT1 (IntAct) [PMID 21131967]; EIF2AK2 (HPRD) [PMID 8601309]; EIF4ENIF1 (BioGRID) [PMID 32391793]; ELP1 (IntAct/DIP/BioGRID/HPRD) [PMID 9751059, 14743216, 32912968]; ELP3 (IntAct) [PMID 14743216]; ENKD1 (IntAct/BioGRID) [PMID 32296183]; EP300 (BioGRID) [PMID 19456861]; ERC1 (BIND/BioGRID) [PMID 15218148]; FAM131B (BIND) [PMID 9865693]; FBP1 (BioGRID) [PMID 32041737]; FBXW11 (IntAct/DIP/BioGRID/HPRD) [PMID 10066435, 10230406, 10644755, 11490016, 12165731, 14743216 and 8 more]; FBXW7 (BioGRID) [PMID 31945730]; FBXW8 (BioGRID) [PMID 20558726]; G3BP2 (BioGRID/HPRD) [PMID 10969074]; GLG1 (BioGRID/HPRD) [PMID 14743216, 35831314]; GNG5 (IntAct/BioGRID) [PMID 26186194, 28514442]; GNPNAT1 (IntAct/BioGRID) [PMID 28514442].
NFKBIA interacts with GPS1 (BioGRID) [PMID 23818606, 32912968]; GRK2 (IntAct/DIP) [PMID 19008357]; GRK5 (IntAct/DIP) [PMID 19008357]; GTF2I (BioGRID/HPRD) [PMID 14743216, 35831314]; HDAC1 (BIND/BioGRID/HPRD) [PMID 12972430, 15536134]; HDAC2 (BioGRID) [PMID 15536134, 32912968]; HDAC3 (BIND/BioGRID/HPRD) [PMID 12972430, 16371367]; HDAC4 (BioGRID) [PMID 15536134]; HDAC5 (BioGRID) [PMID 15536134]; HECTD1 (BioGRID) [PMID 32555320]; HIF1AN (IntAct/DIP/BioGRID) [PMID 17003112, 26186194, 26972000, 28514442, 33961781]; HNRNPA1 (BioGRID/HPRD) [PMID 11313474]; HNRNPU (BioGRID) [PMID 20797629]; HOXA9 (HPRD) [PMID 15161102]; HOXB7 (BioGRID/HPRD) [PMID 10026139]; HSPA1L (IntAct) [PMID 14743216]; HSPA4 (DIP) [PMID 9250404]; HSPA5 (IntAct) [PMID 14743216]; HSPA8 (IntAct) [PMID 14743216]; HSPA9 (IntAct) [PMID 14743216]; HSPB1 (BioGRID/HPRD) [PMID 12897149, 32912968]; IKBKB (BIND/IntAct/DIP/BioGRID/HPRD) [PMID 9346485, 9520446, 9689078, 9721103, 9751059, 9891086 and 63 more]; IKBKE (BioGRID/HPRD) [PMID 10421793, 19380580, 20449947]; IKBKG (IntAct/DIP/BioGRID/HPRD) [PMID 11064457, 11830587, 14743216, 15218148, 15670770, 15749833 and 18 more]; IKZF4 (IntAct/BioGRID) [PMID 18255255].
NFKBIA interacts with IL18BP (HPRD) [PMID 10085062]; IRAK1 (BioGRID) [PMID 32912968]; ITPK1 (BioGRID) [PMID 12324474]; JAK2 (HPRD) [PMID 11493922]; JUN (BioGRID) [PMID 33572115]; KPNA3 (BioGRID/HPRD) [PMID 14743216, 35831314]; LCK (BIND/HPRD) [PMID 8797825, 14534291]; LYL1 (BioGRID) [PMID 10023675]; MALT1 (BioGRID) [PMID 20551178]; MAMLD1 (BIND) [PMID 9865694]; MAP3K1 (BioGRID) [PMID 14500727]; MAP3K14 (BioGRID) [PMID 9751059]; MAP3K3 (HPRD) [PMID 10085062, 14636585]; MAP3K7 (BioGRID) [PMID 15327770]; MAP3K8 (HPRD) [PMID 14743216]; MAPK14 (BioGRID) [PMID 20797629]; MAVS (BioGRID) [PMID 25636800]; MCM3 (IntAct/BioGRID) [PMID 14743216, 32912968]; MCM5 (IntAct/DIP/BioGRID/HPRD) [PMID 14743216, 32912968]; MCM7 (IntAct/DIP/BioGRID/HPRD) [PMID 14743216, 32912968]; MCTS1 (IntAct/BioGRID) [PMID 28514442]; MDH1 (BioGRID) [PMID 35271311]; MEAK7 (BioGRID) [PMID 26186194]; MED19 (IntAct/BioGRID/HPRD) [PMID 16169070]; MED31 (IntAct/BioGRID) [PMID 26496610].
NFKBIA interacts with MTOR (BioGRID) [PMID 18519641]; MYL9 (HPRD) [PMID 14743216]; NCOA1 (IntAct) [PMID 9556555]; NCOR1 (BioGRID) [PMID 15536134]; NCOR2 (BioGRID/HPRD) [PMID 12589049, 15536134]; NEDD1 (BioGRID) [PMID 32391793]; NEDD9 (IntAct/BioGRID) [PMID 25416956, 32296183]; NFKB1 (BIND/IntAct/DIP/BioGRID/HPRD) [PMID 7739549, 7891711, 8631829, 8887676, 9135156, 9426183 and 30 more]; NFKB2 (IntAct/DIP/BioGRID/HPRD) [PMID 14743216, 20211142, 26186194, 26496610, 28514442, 32912968 and 3 more]; NFKBIB (IntAct/DIP/BioGRID/HPRD) [PMID 14743216, 22081069, 26186194, 28514442, 33961781, 35831314]; NFKBIE (IntAct/BioGRID/HPRD) [PMID 14743216, 26496610]; NKIRAS1 (BIND/HPRD) [PMID 10657303]; NKIRAS2 (HPRD) [PMID 10657303]; NME2P1 (IntAct/BioGRID) [PMID 26186194, 28514442, 33961781]; NPLOC4 (BioGRID) [PMID 24248593]; NR0B2 (IntAct) [PMID 21725320]; NUP153 (BioGRID) [PMID 32912968]; OGDHL (IntAct/BioGRID) [PMID 26186194, 28514442, 33961781]; ONECUT1 (BIND) [PMID 14988562]; OTUB1 (BioGRID) [PMID 26186194]; PATL1 (BioGRID) [PMID 32391793]; PCBD1 (IntAct) [PMID 20195357]; PIK3R1 (IntAct/BioGRID/HPRD) [PMID 9892650]; PIN1 (BioGRID) [PMID 14690596, 32912968]; PIR (BioGRID) [PMID 10362352].
NFKBIA interacts with PLS1 (IntAct/BioGRID) [PMID 28514442, 33961781]; POLR2A (IntAct/BioGRID) [PMID 26186194, 28514442, 32912968, 33961781]; POLR2B (BioGRID) [PMID 32912968]; POLR2C (IntAct/BioGRID) [PMID 21988832]; POLR2J (BioGRID) [PMID 26186194]; POLRMT (IntAct/BioGRID) [PMID 14743216, 26186194, 28514442, 32912968, 33961781]; POM121 (IntAct/BioGRID/HPRD) [PMID 16189514, 32296183]; POM121C (BioGRID/HPRD) [PMID 16189514, 32296183]; PPP1R9A (IntAct/BioGRID) [PMID 26186194, 28514442, 33961781]; PRKACA (IntAct) [PMID 15637292, 19531803]; PRKCA (BioGRID) [PMID 10398585]; PRKCI (HPRD) [PMID 10848576]; PRKCZ (IntAct) [PMID 21131967]; PRTFDC1 (IntAct/BioGRID) [PMID 26186194, 28514442]; PSMA1 (BioGRID) [PMID 23393163, 32912968]; PSMA2 (BioGRID) [PMID 16098527]; PSMA4 (IntAct/DIP/BioGRID) [PMID 9875328, 24509793, 32912968]; PSMD3 (IntAct/BioGRID) [PMID 32296183]; PTPN1 (IntAct/BioGRID/HPRD) [PMID 8940099, 32912968]; PTPN13 (IntAct/BioGRID/HPRD) [PMID 9882613, 11106428, 14743216, 32912968]; PTRHD1 (BioGRID) [PMID 33961781]; RAN (IntAct) [PMID 24855949]; RANBP2 (BioGRID) [PMID 32391793, 32912968]; RBBP6 (BioGRID) [PMID 31685801]; REL (IntAct/DIP/BioGRID/HPRD) [PMID 8887627, 10706725, 14743216, 25759022, 26186194, 26496610 and 3 more].
NFKBIA interacts with RELA (BIND/IntAct/DIP/BioGRID/HPRD) [PMID 7628694, 7739549, 7878004, 8139561, 8657102, 8887627 and 78 more]; RELB (IntAct/BioGRID/HPRD) [PMID 14743216, 19219072, 26186194, 27609421, 28514442, 33961781]; REPS1 (BioGRID) [PMID 32391793]; RHOA (IntAct/BioGRID) [PMID 26186194, 28514442, 33961781]; RIPK1 (IntAct) [PMID 16291755]; RNF115 (BioGRID) [PMID 28122985]; RNF121 (BioGRID) [PMID 25388546]; RNF183 (BioGRID) [PMID 26818663]; ROCK2 (IntAct) [PMID 12730857]; RPAP3 (BioGRID) [PMID 32912968]; RPL23 (IntAct/BioGRID) [PMID 14743216, 32912968]; RPL30 (HPRD) [PMID 14743216]; RPL6 (BioGRID/HPRD) [PMID 14743216, 35831314]; RPS13 (HPRD) [PMID 14743216]; RPS27 (BioGRID) [PMID 32912968]; RPS27A (DIP) [PMID 17206147, 18723677, 24509793]; RPS27L (IntAct) [PMID 14743216]; RPS3 (IntAct/BioGRID) [PMID 18045535, 24457201, 32555320, 32912968]; RPS6KA1 (BioGRID/HPRD) [PMID 9214631, 9261139, 9914500]; RPS6KA3 (BioGRID) [PMID 22685297]; RWDD3 (IntAct/BioGRID/HPRD) [PMID 17956732]; SCRN2 (IntAct/BioGRID) [PMID 26186194, 28514442, 33961781]; SETD6 (IntAct) [PMID 21131967]; SETD7 (IntAct) [PMID 21131967]; SFRP4 (BioGRID) [PMID 36719100].
NFKBIA interacts with SKP1 (IntAct/DIP/BioGRID/HPRD) [PMID 9990852, 10066435, 10230406, 10514433, 10644755, 11490016 and 5 more]; SLC25A4 (BioGRID/HPRD) [PMID 11287411]; SLC25A5 (IntAct/HPRD) [PMID 11287411, 14743216]; SLC3A2 (BioGRID) [PMID 32912968]; SMARCA4 (BioGRID) [PMID 32912968]; SMC1A (BioGRID) [PMID 32912968]; SMC2 (BioGRID) [PMID 32912968]; SMC4 (BioGRID) [PMID 32912968]; SOCS3 (BioGRID) [PMID 21451109]; SPAG9 (BioGRID) [PMID 35831314]; SPDL1 (IntAct/BioGRID) [PMID 26186194, 28514442, 33961781]; SPECC1L (IntAct/BioGRID) [PMID 26186194, 28514442, 33961781]; SPRR3 (IntAct) [PMID 14743216]; SRC (IntAct/BioGRID/HPRD) [PMID 8797825, 9792645, 26186194, 28514442, 33961781]; ST7 (IntAct/BioGRID) [PMID 21988832]; STAT1 (BioGRID) [PMID 16481475]; SUMO1 (HPRD) [PMID 9734360]; SUMO2 (BioGRID) [PMID 32912968]; SUMO4 (BioGRID) [PMID 15247916, 19222990]; TAF1 (BIND) [PMID 12808131]; TBC1D24 (IntAct/BioGRID) [PMID 26186194, 28514442, 33961781]; TBC1D4 (BioGRID) [PMID 32912968]; TBCE (IntAct/BioGRID) [PMID 26186194, 28514442, 33961781]; TBK1 (BioGRID/HPRD) [PMID 8601309, 19380580, 20449947]; TCEA1 (IntAct/BioGRID) [PMID 26186194, 28514442].
NFKBIA interacts with TCL1A (IntAct/BioGRID) [PMID 32296183]; TGM2 (IntAct/BioGRID/HPRD) [PMID 16951195, 23185316]; TIMM50 (IntAct/BioGRID) [PMID 14743216, 32912968]; TNF (BioGRID) [PMID 7739525]; TNFSF11 (HPRD) [PMID 10635328]; TNIP1 (BioGRID/HPRD) [PMID 14743216, 35831314]; TNIP2 (BioGRID/HPRD) [PMID 14743216, 27609421]; TP53 (BioGRID/HPRD) [PMID 11799106, 15969767, 32912968]; TRIM22 (BioGRID) [PMID 32814880]; TRIM27 (BioGRID) [PMID 34284744]; TRIM46 (BioGRID) [PMID 36064447]; TRIM64 (BioGRID) [PMID 36229750]; TRIM8 (BioGRID) [PMID 32463919]; TUBA1A (IntAct) [PMID 14743216]; TUBA1B (HPRD) [PMID 9372968]; TUBA3C (IntAct) [PMID 14743216]; TUBA3D (IntAct) [PMID 14743216]; TUBB (IntAct) [PMID 14743216]; TUBB4A (IntAct) [PMID 14743216]; UBA52 (DIP) [PMID 17206147, 18723677, 24509793]; UBB (DIP) [PMID 17206147, 18723677, 24509793]; UBC (IntAct/DIP) [PMID 17206147, 17318178, 18539148, 18723677, 24509793]; UBE2D1 (BioGRID) [PMID 9362451, 9409737]; UBE2D2 (BioGRID/HPRD) [PMID 10329681]; UBE2D3 (BioGRID/HPRD) [PMID 10329681, 20347421].
NFKBIA interacts with UBE2E3 (HPRD) [PMID 9409737]; UBE2I (BioGRID) [PMID 9409737, 9734360, 23601649]; UBE2L3 (BioGRID) [PMID 10329681]; UBE2M (BioGRID) [PMID 18723677]; UBE2S (BioGRID) [PMID 34582005]; UBFD1 (BioGRID) [PMID 26186194]; UCHL1 (BioGRID) [PMID 34288216]; UFD1 (BioGRID) [PMID 24248593]; UGT2A1 (HPRD) [PMID 18045535]; USP14 (BioGRID) [PMID 33762162]; USP39 (BioGRID) [PMID 36651806]; VCP (IntAct/BioGRID/HPRD) [PMID 9452483, 10930447, 14743216, 23383273, 23393163, 24248593 and 1 more]; VIM (BioGRID) [PMID 22536447]; XPO1 (BioGRID) [PMID 26673895]; YES1 (BioGRID) [PMID 26186194]; ZBTB7A (BioGRID) [PMID 15917220]; ZNF212 (IntAct/BioGRID) [PMID 18255255].
NFKBIA is in a complex with BTRC (CORUM) [PMID 10644755]; CHUK (CORUM) [PMID 9751059, 14743216]; COMMD1 (CORUM) [PMID 14685242]; COPB2 (CORUM) [PMID 14743216]; CUL1 (CORUM) [PMID 10644755]; DDX3X (CORUM) [PMID 14743216]; ELP1 (CORUM) [PMID 9751059]; FBXW11 (CORUM) [PMID 10644755]; GLG1 (CORUM) [PMID 14743216]; GTF2I (CORUM) [PMID 14743216]; IKBKB (CORUM) [PMID 9751059]; IKBKG (CORUM) [PMID 14743216]; KPNA3 (CORUM) [PMID 14743216]; MAP3K14 (CORUM) [PMID 9751059]; MAP3K8 (CORUM) [PMID 14743216]; NFKB1 (CORUM) [PMID 9738011, 11973130, 12620219, 12972430, 14743216, 15653317]; NFKB2 (CORUM) [PMID 14743216]; NFKBIB (CORUM) [PMID 14743216]; NFKBIE (CORUM) [PMID 14743216]; REL (CORUM) [PMID 9135156, 14743216]; RELA (CORUM) [PMID 9135156, 9738011, 9751059, 11973130, 12620219, 12972430 and 3 more]; RELB (CORUM) [PMID 14743216]; RPL30 (CORUM) [PMID 14743216]; RPL6 (CORUM) [PMID 14743216]; RPS13 (CORUM) [PMID 14743216].
NFKBIA is in a complex with SKP1 (CORUM) [PMID 10644755]; SPAG9 (CORUM) [PMID 14743216]; TNIP1 (CORUM) [PMID 14743216]; TNIP2 (CORUM) [PMID 14743216].